Gene set: presynaptic membrane assembly
Species: Homo sapiens
Database: Harmonizome dataset GO Biological Process Annotations 2015
Description: The aggregation, arrangement and bonding together of a set of components to form a presynaptic membrane, a specialized area of membrane of the axon terminal that faces the plasma membrane of the neuron or muscle fiber with which the axon terminal establishes a synaptic junction. (Gene Ontology, GO_0097105)
Link: http://amigo.geneontology.org/amigo/term/GO:0097105
Set type: biological process

Genes (8):
- IL1RAPL1 (interleukin 1 receptor accessory protein like 1)
- LRP4 (LDL receptor related protein 4)
- NLGN1 (neuroligin 1)
- NLGN2 (neuroligin 2)
- NLGN3 (neuroligin 3)
- NLGN4X (neuroligin 4 X-linked)
- PTEN (phosphatase and tensin homolog)
- PTPRD (protein tyrosine phosphatase receptor type D)
